negative regulation of renal phosphate excretion
Mus musculus, Gene Ontology annotations

Any process that stops, prevents or reduces the frequency, rate or extent of renal phosphate excretion.

Identifier: GO:1903403
Synonyms: down regulation of renal phosphate excretion; down regulation of renal phosphate ion excretion; down-regulation of renal phosphate excretion; down-regulation of renal phosphate ion excretion; downregulation of renal phosphate excretion; downregulation of renal phosphate ion excretion
Parent terms: is a negative regulation of multicellular organismal process; is a regulation of renal phosphate excretion
Regulates: negatively regulates renal phosphate excretion
Aspect: biological process
Evidence codes: IEA electronic annotation; ISO sequence orthology

Genes annotated directly (1):
- Stc1 (stanniocalcin 1): involved in, IEA; ISO
